# PMC6754917-4202563.f1.docx-1-PDPK1 PDPK1

Organism: Homo sapiens
Source: Enrichr library Rummagene kinases
Set type: gene sets mined from supplementary tables of open-access papers
Resource: https://rummagene.com/

Genes (60):
PDX1, PEA15, PFKFB3, PIK3CA, PIK3CB, PIK3CD, PIK3CG, PIK3R1, PIK3R2, PIK3R3, PINK1, PKLR, PKM, PLA2G2A, PLAT, PLCG1, PLIN1, POLD3, PON1, PON2, PPARA, PPARD, PPARG, PPARGC1A, PPARGC1B,
PPP1R2, PPP1R2B, PPP1R2P1, PPP1R3A, PRKAA1, PRKAA2, PRKAB1, PRKAG3, PRKAR2B, PRKCA, PRKCB, PRKCD, PRKCE, PRKCZ, PROC, PROK1, PSMA6, PSMD9, PTEN, PTGIR, PTGS1, PTGS2, PTH, PTK2B, PTPN1,
PTPN11, PTPRS, PYGM, RALBP1, RAMP1, RAMP2, RAMP3, RARRES2, RASD1, RBP4

Study: PMC6754917
